Cell type: Epidermal progenitor cell, Skin
Species: Homo sapiens
Database: CellMarker 2.0
Papers: Hair-bearing human skin generated entirely from pluripotent stem cells. Nature 2020 (PMID 32494013)
Tissue: Skin
Condition: normal

Marker genes (2):
- TP63 (tumor protein p63): experiment (PMID 32494013)
- WNT6 (Wnt family member 6): experiment (PMID 32494013)
